GO term: dolichol-linked oligosaccharide biosynthetic process
Species: Rattus norvegicus
Database: Gene Ontology annotations
Description: The chemical reactions and pathways resulting in the formation of dolichol-linked oligosaccharide, usually by a stepwise addition of glycosyl chains to endoplasmic reticulum membrane-bound dolichol-P.
Identifier: GO:0006488
Synonyms: dolichol-linked oligosaccharide anabolism; dolichol-linked oligosaccharide biosynthesis; dolichol-linked oligosaccharide formation; dolichol-linked oligosaccharide synthesis; N-linked glycan precursor biosynthesis; N-linked glycan precursor biosynthetic process
Parent terms: is a carbohydrate derivative biosynthetic process; part of protein N-linked glycosylation
Child terms with annotated genes: dolichyl diphosphate biosynthetic process (2)
Aspect: biological process
Evidence codes: IBA biological aspect of ancestor; IEA electronic annotation; ISO sequence orthology; ISS sequence or structural similarity

Genes annotated directly (18):
- Alg1 (ALG1, chitobiosyldiphosphodolichol beta-mannosyltransferase): involved in, ISO
- Alg10 (ALG10, alpha-1,2-glucosyltransferase): involved in, IEA; ISS
- Alg11 (ALG11, alpha-1,2-mannosyltransferase): involved in, IBA; IEA; ISO
- Alg12 (ALG12, alpha-1,6-mannosyltransferase): acts upstream of or within, ISO | involved in, ISO
- Alg13 (ALG13, UDP-N-acetylglucosaminyltransferase subunit): involved in, IEA; ISS; ISO
- Alg14 (ALG14, UDP-N-acetylglucosaminyltransferase subunit): involved in, IEA; ISS; IBA; ISO
- Alg2 (ALG2, alpha-1,3/1,6-mannosyltransferase): involved in, IBA; IEA; ISO
- Alg3 (ALG3, alpha-1,3- mannosyltransferase): involved in, IEA; ISO
- Alg5 (ALG5, dolichyl-phosphate beta-glucosyltransferase): involved in, ISO
- Alg6 (ALG6, alpha-1,3-glucosyltransferase): involved in, ISS; IBA; IEA; ISO
- Alg8 (ALG8, alpha-1,3-glucosyltransferase): involved in, IBA; IEA; ISO
- Alg9 (ALG9, alpha-1,2-mannosyltransferase): involved in, ISO
- Dpagt1 (dolichyl-phosphate N-acetylglucosaminephosphotransferase 1): involved in, IEA; ISO
- Dpm1 (dolichyl-phosphate mannosyltransferase subunit 1, catalytic): involved in, IBA
- Dpm2 (dolichyl-phosphate mannosyltransferase subunit 2, regulatory): involved in, IBA
- Dpm3 (dolichyl-phosphate mannosyltransferase subunit 3, regulatory): involved in, IBA
- Rft1 (RFT1 glycolipid translocator homolog): involved in, IEA; ISO
- Srd5a3 (steroid 5 alpha-reductase 3): involved in, IBA; ISO

Further genes annotated to more specific terms (2):
Dhdds, Nus1
